Gene set: increased circulating interleukin-17 level
Species: Mus musculus (genes given as human orthologs)
Database: Harmonizome dataset MPO Gene-Phenotype Associations
Description: increase in the amount in the blood of a proinflammatory cytokine produced primarily by T-cells or their precursors (Mammalian Phenotype Ontology, MP_0008614)
Link: http://www.informatics.jax.org/searches/Phat.cgi?id=MP:0008614
Set type: phenotype
Association: gene-phenotype associations from phenotyping studies of knockout mice
Measurement: association by various assays depending on phenotype

Genes (10):
- NFIL3 (nuclear factor, interleukin 3 regulated)
- IL10RA (interleukin 10 receptor subunit alpha)
- IL10 (interleukin 10)
- PLCD1 (phospholipase C delta 1)
- LYN (LYN proto-oncogene, Src family tyrosine kinase)
- IL2 (interleukin 2)
- IL22 (interleukin 22)
- PTPN6 (protein tyrosine phosphatase non-receptor type 6)
- NCKAP1L (NCK associated protein 1 like)
- NFKBIA (NFKB inhibitor alpha)
